histone locus body assembly
Drosophila melanogaster, Gene Ontology annotations

The aggregation, arrangement and bonding together of a set of components to form a histone locus body.

Identifier: GO:0140167
Parent terms: is a nuclear body organization; is a membraneless organelle assembly
Aspect: biological process
Evidence codes: IDA direct assay; IMP mutant phenotype

Genes annotated directly (3):
- His2Av (Histone H2A variant): involved in, IMP PMID:18042462
- mxc (multi sex combs): involved in, IMP PMID:21576393; IDA PMID:25694448; IMP PMID:32111032
- FLASH (FLICE-associated huge protein): involved in, IMP PMID:21576393
